TG(18:0/22:4(7Z,10Z,13Z,16Z)/20:3n6)
Homo sapiens, Harmonizome dataset HMDB Metabolites of Enzymes

Link: http://www.hmdb.ca/metabolites/HMDB45250
Set type: metabolite
Association: protein-metabolite associations by manual literature curation
Measurement: association by literature curation

Genes (34):
- APOA1 (apolipoprotein A1)
- APOA4 (apolipoprotein A4)
- APOA5 (apolipoprotein A5)
- APOB (apolipoprotein B)
- APOC3 (apolipoprotein C3)
- APOE (apolipoprotein E)
- CD36 (CD36 molecule (CD36 blood group))
- CEL (carboxyl ester lipase)
- CES1 (carboxylesterase 1)
- CETP (cholesteryl ester transfer protein)
- CPT1A (carnitine palmitoyltransferase 1A)
- CPT1B (carnitine palmitoyltransferase 1B)
- CPT2 (carnitine palmitoyltransferase 2)
- DGAT1 (diacylglycerol O-acyltransferase 1)
- DGAT2 (diacylglycerol O-acyltransferase 2)
- LIPA (lipase A, lysosomal acid type)
- LIPC (lipase C, hepatic type)
- LIPE (lipase E, hormone sensitive type)
- LIPF (lipase F, gastric type)
- LIPG (lipase G, endothelial type)
- LPL (lipoprotein lipase)
- MGLL (monoglyceride lipase)
- MOGAT1 (monoacylglycerol O-acyltransferase 1)
- MOGAT2 (monoacylglycerol O-acyltransferase 2)
- MOGAT3 (monoacylglycerol O-acyltransferase 3)
- MTTP (microsomal triglyceride transfer protein)
- P4HB (prolyl 4-hydroxylase subunit beta)
- PLB1 (phospholipase B1)
- PNLIP (pancreatic lipase)
- PNLIPRP1 (pancreatic lipase related protein 1)
- PNLIPRP2 (pancreatic lipase related protein 2 (gene/pseudogene))
- PNPLA3 (patatin like domain 3, 1-acylglycerol-3-phosphate O-acyltransferase)
- PNPLA4 (patatin like domain 4, phospholipase and triacylglycerol lipase)
- SLC27A1 (solute carrier family 27 member 1)
